# eeg

Organism: Homo sapiens
Source: Harmonizome dataset GeneRIF Biological Term Annotations
Set type: biological term
Association: gene-biological term associations from literature-supported statements describing functions of genes
Measurement: association by literature curation

Genes (22):
- ADORA2A (adenosine A2a receptor)
- APOE (apolipoprotein E)
- APP (amyloid beta precursor protein)
- BDNF (brain derived neurotrophic factor)
- CDKL5 (cyclin dependent kinase like 5)
- COMT (catechol-O-methyltransferase)
- CRHBP (corticotropin releasing hormone binding protein)
- DEL15Q11.2 (Chromosome 15q11.2 deletion syndrome)
- DEL15Q13.3 (Chromosome 15q13.3 microdeletion syndrome)
- DRD2 (dopamine receptor D2)
- DRD4 (dopamine receptor D4)
- EFHC1 (EF-hand domain containing 1)
- FASLG (Fas ligand)
- GABBR1 (gamma-aminobutyric acid type B receptor subunit 1)
- GABRB1 (gamma-aminobutyric acid type A receptor subunit beta1)
- HLA-DRB1 (major histocompatibility complex, class II, DR beta 1)
- MAPT (microtubule associated protein tau)
- MECP2 (methyl-CpG binding protein 2)
- PRNP (prion protein (Kanno blood group))
- S100B (S100 calcium binding protein B)
- SLC2A1 (solute carrier family 2 member 1)
- UBE3A (ubiquitin protein ligase E3A)
